Organism: Homo sapiens
Source: miEAA, GO Annotations indirect mature

microRNAs (684):
hsa-let-7a-5p, hsa-let-7b-5p, hsa-let-7c-5p, hsa-let-7d-5p, hsa-let-7e-5p, hsa-let-7f-5p, hsa-let-7g-5p, hsa-let-7i-5p, hsa-miR-1-3p, hsa-miR-100-3p, hsa-miR-100-5p, hsa-miR-105-5p, hsa-miR-106a-3p, hsa-miR-106a-5p, hsa-miR-106b-5p, hsa-miR-10b-3p, hsa-miR-1178-5p, hsa-miR-1180-5p, hsa-miR-1182, hsa-miR-1183, hsa-miR-1185-5p, hsa-miR-1200, hsa-miR-1207-5p, hsa-miR-122-5p, hsa-miR-1225-3p,
hsa-miR-1226-3p, hsa-miR-122b-3p, hsa-miR-122b-5p, hsa-miR-1233-5p, hsa-miR-1237-3p, hsa-miR-1238-3p, hsa-miR-124-3p, hsa-miR-1247-3p, hsa-miR-1248, hsa-miR-1249-5p, hsa-miR-1252-3p, hsa-miR-1252-5p, hsa-miR-1253, hsa-miR-125a-3p, hsa-miR-125b-2-3p, hsa-miR-125b-5p, hsa-miR-1262, hsa-miR-1266-3p, hsa-miR-1269a, hsa-miR-1269b, hsa-miR-127-5p, hsa-miR-1275, hsa-miR-1276, hsa-miR-128-3p, hsa-miR-1285-3p,
hsa-miR-129-5p, hsa-miR-1292-3p, hsa-miR-1294, hsa-miR-1296-3p, hsa-miR-1296-5p, hsa-miR-1297, hsa-miR-1305, hsa-miR-130b-3p, hsa-miR-1321, hsa-miR-1323, hsa-miR-133b, hsa-miR-1343-5p, hsa-miR-140-3p, hsa-miR-142-3p, hsa-miR-143-5p, hsa-miR-144-3p, hsa-miR-144-5p, hsa-miR-1468-3p, hsa-miR-149-3p, hsa-miR-149-5p, hsa-miR-152-5p, hsa-miR-155-5p, hsa-miR-16-5p, hsa-miR-17-5p, hsa-miR-181a-2-3p,
hsa-miR-182-3p, hsa-miR-1825, hsa-miR-1827, hsa-miR-183-5p, hsa-miR-186-5p, hsa-miR-190a-3p, hsa-miR-190a-5p, hsa-miR-190b-5p, hsa-miR-1910-3p, hsa-miR-1914-3p, hsa-miR-192-5p, hsa-miR-193b-3p, hsa-miR-194-3p, hsa-miR-196a-3p, hsa-miR-196a-5p, hsa-miR-1976, hsa-miR-19a-3p, hsa-miR-19b-3p, hsa-miR-200c-3p, hsa-miR-200c-5p, hsa-miR-202-3p, hsa-miR-203a-3p, hsa-miR-203a-5p, hsa-miR-203b-3p, hsa-miR-205-3p,
hsa-miR-2053, hsa-miR-206, hsa-miR-20a-3p, hsa-miR-20a-5p, hsa-miR-20b-5p, hsa-miR-21-3p, hsa-miR-21-5p, hsa-miR-211-3p, hsa-miR-2115-5p, hsa-miR-212-3p, hsa-miR-214-5p, hsa-miR-215-5p, hsa-miR-218-5p, hsa-miR-221-3p, hsa-miR-222-3p, hsa-miR-23a-3p, hsa-miR-23b-3p, hsa-miR-24-3p, hsa-miR-2467-3p, hsa-miR-2681-5p, hsa-miR-2682-5p, hsa-miR-26a-5p, hsa-miR-26b-3p, hsa-miR-26b-5p, hsa-miR-28-3p,
hsa-miR-29a-3p, hsa-miR-29b-3p, hsa-miR-29c-3p, hsa-miR-302a-3p, hsa-miR-302a-5p, hsa-miR-302b-3p, hsa-miR-302c-3p, hsa-miR-302d-3p, hsa-miR-302e, hsa-miR-3074-3p, hsa-miR-30a-3p, hsa-miR-30a-5p, hsa-miR-30b-5p, hsa-miR-30c-1-3p, hsa-miR-30c-2-3p, hsa-miR-30c-5p, hsa-miR-30d-3p, hsa-miR-30d-5p, hsa-miR-30e-3p, hsa-miR-30e-5p, hsa-miR-31-5p, hsa-miR-3120-5p, hsa-miR-3124-3p, hsa-miR-3127-3p, hsa-miR-3130-3p,
hsa-miR-3133, hsa-miR-3148, hsa-miR-3150a-3p, hsa-miR-3153, hsa-miR-3154, hsa-miR-3155a, hsa-miR-3155b, hsa-miR-3156-5p, hsa-miR-3160-3p, hsa-miR-3173-3p, hsa-miR-3175, hsa-miR-3179, hsa-miR-3180-5p, hsa-miR-3184-5p, hsa-miR-3187-5p, hsa-miR-3189-5p, hsa-miR-3190-3p, hsa-miR-3194-5p, hsa-miR-32-3p, hsa-miR-32-5p, hsa-miR-3201, hsa-miR-3202, hsa-miR-320a-3p, hsa-miR-323a-5p, hsa-miR-324-5p,
hsa-miR-329-5p, hsa-miR-331-3p, hsa-miR-335-3p, hsa-miR-335-5p, hsa-miR-33a-3p, hsa-miR-34b-5p, hsa-miR-3606-3p, hsa-miR-3606-5p, hsa-miR-3609, hsa-miR-361-3p, hsa-miR-361-5p, hsa-miR-3611, hsa-miR-3612, hsa-miR-3613-3p, hsa-miR-3616-3p, hsa-miR-3622b-5p, hsa-miR-3646, hsa-miR-3649, hsa-miR-3650, hsa-miR-3659, hsa-miR-365a-3p, hsa-miR-365b-3p, hsa-miR-3662, hsa-miR-3663-5p, hsa-miR-3677-5p,
hsa-miR-3678-3p, hsa-miR-3679-5p, hsa-miR-3680-3p, hsa-miR-3688-3p, hsa-miR-3689d, hsa-miR-372-3p, hsa-miR-373-3p, hsa-miR-374a-3p, hsa-miR-374b-3p, hsa-miR-374c-5p, hsa-miR-376c-3p, hsa-miR-377-5p, hsa-miR-378a-3p, hsa-miR-378a-5p, hsa-miR-383-3p, hsa-miR-3908, hsa-miR-3911, hsa-miR-3919, hsa-miR-3922-5p, hsa-miR-3924, hsa-miR-3934-5p, hsa-miR-3935, hsa-miR-3937, hsa-miR-3942-3p, hsa-miR-3942-5p,
hsa-miR-3976, hsa-miR-3977, hsa-miR-3978, hsa-miR-409-3p, hsa-miR-421, hsa-miR-423-5p, hsa-miR-4251, hsa-miR-4252, hsa-miR-4253, hsa-miR-4257, hsa-miR-4264, hsa-miR-4271, hsa-miR-4276, hsa-miR-4279, hsa-miR-4282, hsa-miR-4284, hsa-miR-4302, hsa-miR-4307, hsa-miR-431-3p, hsa-miR-4311, hsa-miR-4314, hsa-miR-4316, hsa-miR-432-5p, hsa-miR-4323, hsa-miR-4324,
hsa-miR-4328, hsa-miR-4424, hsa-miR-4428, hsa-miR-4433a-3p, hsa-miR-4433b-3p, hsa-miR-4434, hsa-miR-4445-5p, hsa-miR-4446-5p, hsa-miR-4447, hsa-miR-4450, hsa-miR-4457, hsa-miR-4458, hsa-miR-4464, hsa-miR-4465, hsa-miR-4468, hsa-miR-4472, hsa-miR-4474-5p, hsa-miR-4476, hsa-miR-4477a, hsa-miR-4477b, hsa-miR-4480, hsa-miR-4481, hsa-miR-4487, hsa-miR-4495, hsa-miR-4496,
hsa-miR-449b-3p, hsa-miR-449c-5p, hsa-miR-4500, hsa-miR-4501, hsa-miR-450b-5p, hsa-miR-4510, hsa-miR-4511, hsa-miR-4516, hsa-miR-451a, hsa-miR-4524a-3p, hsa-miR-4524a-5p, hsa-miR-4524b-3p, hsa-miR-4524b-5p, hsa-miR-4525, hsa-miR-4529-3p, hsa-miR-4533, hsa-miR-4534, hsa-miR-4540, hsa-miR-455-3p, hsa-miR-4639-5p, hsa-miR-4641, hsa-miR-4652-3p, hsa-miR-4658, hsa-miR-4659a-3p, hsa-miR-4659b-3p,
hsa-miR-4665-5p, hsa-miR-4668-5p, hsa-miR-4676-5p, hsa-miR-4677-3p, hsa-miR-4679, hsa-miR-4687-3p, hsa-miR-4691-3p, hsa-miR-4695-5p, hsa-miR-4698, hsa-miR-4699-3p, hsa-miR-4700-3p, hsa-miR-4701-3p, hsa-miR-4703-5p, hsa-miR-4710, hsa-miR-4711-3p, hsa-miR-4716-3p, hsa-miR-4716-5p, hsa-miR-4717-5p, hsa-miR-4722-3p, hsa-miR-4723-5p, hsa-miR-4725-3p, hsa-miR-4728-5p, hsa-miR-4731-5p, hsa-miR-4736, hsa-miR-4738-5p,
hsa-miR-4739, hsa-miR-4740-3p, hsa-miR-4742-3p, hsa-miR-4743-3p, hsa-miR-4743-5p, hsa-miR-4745-5p, hsa-miR-4748, hsa-miR-4753-3p, hsa-miR-4753-5p, hsa-miR-4756-3p, hsa-miR-4756-5p, hsa-miR-4761-3p, hsa-miR-4763-3p, hsa-miR-4766-3p, hsa-miR-4768-5p, hsa-miR-4775, hsa-miR-4778-5p, hsa-miR-4779, hsa-miR-4781-3p, hsa-miR-4786-3p, hsa-miR-4786-5p, hsa-miR-4791, hsa-miR-4793-3p, hsa-miR-4796-3p, hsa-miR-4797-3p,
hsa-miR-4803, hsa-miR-484, hsa-miR-487b-3p, hsa-miR-488-3p, hsa-miR-490-5p, hsa-miR-491-5p, hsa-miR-495-3p, hsa-miR-496, hsa-miR-497-3p, hsa-miR-5002-5p, hsa-miR-5003-3p, hsa-miR-5008-5p, hsa-miR-5009-5p, hsa-miR-5010-5p, hsa-miR-5011-5p, hsa-miR-504-3p, hsa-miR-505-3p, hsa-miR-507, hsa-miR-508-3p, hsa-miR-5087, hsa-miR-5089-5p, hsa-miR-5093, hsa-miR-510-3p, hsa-miR-511-5p, hsa-miR-512-3p,
hsa-miR-513a-3p, hsa-miR-513b-3p, hsa-miR-513c-3p, hsa-miR-514a-3p, hsa-miR-514b-3p, hsa-miR-515-5p, hsa-miR-5186, hsa-miR-5189-5p, hsa-miR-5190, hsa-miR-5192, hsa-miR-5194, hsa-miR-519a-3p, hsa-miR-519b-3p, hsa-miR-519c-3p, hsa-miR-519d-3p, hsa-miR-519d-5p, hsa-miR-519e-5p, hsa-miR-520a-3p, hsa-miR-520a-5p, hsa-miR-520b-3p, hsa-miR-520c-3p, hsa-miR-520d-3p, hsa-miR-520e-3p, hsa-miR-525-5p, hsa-miR-526b-3p,
hsa-miR-526b-5p, hsa-miR-544b, hsa-miR-548a-3p, hsa-miR-548a-5p, hsa-miR-548ab, hsa-miR-548ad-5p, hsa-miR-548ae-5p, hsa-miR-548ag, hsa-miR-548ah-5p, hsa-miR-548ai, hsa-miR-548aj-5p, hsa-miR-548ak, hsa-miR-548am-5p, hsa-miR-548ao-5p, hsa-miR-548ap-5p, hsa-miR-548aq-5p, hsa-miR-548ar-3p, hsa-miR-548ar-5p, hsa-miR-548as-5p, hsa-miR-548au-5p, hsa-miR-548av-5p, hsa-miR-548aw, hsa-miR-548ax, hsa-miR-548ay-5p, hsa-miR-548az-3p,
hsa-miR-548az-5p, hsa-miR-548b-3p, hsa-miR-548b-5p, hsa-miR-548ba, hsa-miR-548bb-5p, hsa-miR-548c-3p, hsa-miR-548c-5p, hsa-miR-548d-5p, hsa-miR-548e-3p, hsa-miR-548f-3p, hsa-miR-548f-5p, hsa-miR-548g-5p, hsa-miR-548h-5p, hsa-miR-548i, hsa-miR-548j-5p, hsa-miR-548k, hsa-miR-548l, hsa-miR-548m, hsa-miR-548n, hsa-miR-548o-3p, hsa-miR-548o-5p, hsa-miR-548t-5p, hsa-miR-548w, hsa-miR-548x-5p, hsa-miR-548y,
hsa-miR-550a-3p, hsa-miR-552-3p, hsa-miR-557, hsa-miR-5571-5p, hsa-miR-558, hsa-miR-5581-3p, hsa-miR-5582-3p, hsa-miR-5585-3p, hsa-miR-5587-5p, hsa-miR-5589-5p, hsa-miR-559, hsa-miR-561-3p, hsa-miR-567, hsa-miR-5681a, hsa-miR-5681b, hsa-miR-5682, hsa-miR-5688, hsa-miR-569, hsa-miR-5692a, hsa-miR-5693, hsa-miR-5695, hsa-miR-5697, hsa-miR-5698, hsa-miR-5699-5p, hsa-miR-570-3p,
hsa-miR-570-5p, hsa-miR-5700, hsa-miR-5703, hsa-miR-574-5p, hsa-miR-575, hsa-miR-576-3p, hsa-miR-577, hsa-miR-578, hsa-miR-587, hsa-miR-597-3p, hsa-miR-603, hsa-miR-606, hsa-miR-6075, hsa-miR-6076, hsa-miR-6077, hsa-miR-6079, hsa-miR-6081, hsa-miR-6086, hsa-miR-6089, hsa-miR-612, hsa-miR-6124, hsa-miR-6127, hsa-miR-6129, hsa-miR-613, hsa-miR-6130,
hsa-miR-6131, hsa-miR-6133, hsa-miR-6134, hsa-miR-615-3p, hsa-miR-619-3p, hsa-miR-619-5p, hsa-miR-624-5p, hsa-miR-625-5p, hsa-miR-630, hsa-miR-640, hsa-miR-648, hsa-miR-6499-3p, hsa-miR-650, hsa-miR-6501-3p, hsa-miR-6504-3p, hsa-miR-6506-5p, hsa-miR-6507-5p, hsa-miR-6509-5p, hsa-miR-651-3p, hsa-miR-6510-5p, hsa-miR-6511a-5p, hsa-miR-6512-3p, hsa-miR-6514-3p, hsa-miR-6514-5p, hsa-miR-6516-5p,
hsa-miR-653-5p, hsa-miR-654-3p, hsa-miR-655-3p, hsa-miR-656-3p, hsa-miR-660-3p, hsa-miR-661, hsa-miR-665, hsa-miR-670-3p, hsa-miR-6715a-3p, hsa-miR-6715b-3p, hsa-miR-6720-5p, hsa-miR-6727-3p, hsa-miR-6730-5p, hsa-miR-6731-5p, hsa-miR-6733-5p, hsa-miR-6734-5p, hsa-miR-6735-5p, hsa-miR-6736-5p, hsa-miR-6738-5p, hsa-miR-6739-5p, hsa-miR-6742-3p, hsa-miR-6747-3p, hsa-miR-6751-5p, hsa-miR-6752-5p, hsa-miR-6756-3p,
hsa-miR-6756-5p, hsa-miR-6757-3p, hsa-miR-6757-5p, hsa-miR-6758-5p, hsa-miR-6759-3p, hsa-miR-6763-5p, hsa-miR-6766-5p, hsa-miR-6770-5p, hsa-miR-6776-5p, hsa-miR-6778-5p, hsa-miR-6780b-5p, hsa-miR-6782-5p, hsa-miR-6783-5p, hsa-miR-6785-5p, hsa-miR-6788-5p, hsa-miR-6790-3p, hsa-miR-6790-5p, hsa-miR-6791-3p, hsa-miR-6792-5p, hsa-miR-6794-5p, hsa-miR-6795-5p, hsa-miR-6797-3p, hsa-miR-6797-5p, hsa-miR-6799-5p, hsa-miR-6801-5p,
hsa-miR-6803-5p, hsa-miR-6804-5p, hsa-miR-6806-5p, hsa-miR-6807-5p, hsa-miR-6808-3p, hsa-miR-6808-5p, hsa-miR-6809-3p, hsa-miR-6811-3p, hsa-miR-6821-3p, hsa-miR-6825-3p, hsa-miR-6825-5p, hsa-miR-6826-3p, hsa-miR-6828-5p, hsa-miR-6829-3p, hsa-miR-6830-3p, hsa-miR-6832-3p, hsa-miR-6832-5p, hsa-miR-6833-3p, hsa-miR-6833-5p, hsa-miR-6835-5p, hsa-miR-6838-3p, hsa-miR-6840-3p, hsa-miR-6842-5p, hsa-miR-6843-3p, hsa-miR-6845-3p,
hsa-miR-6847-3p, hsa-miR-6848-3p, hsa-miR-6849-3p, hsa-miR-6851-5p, hsa-miR-6856-5p, hsa-miR-6857-5p, hsa-miR-6858-3p, hsa-miR-6860, hsa-miR-6861-5p, hsa-miR-6862-5p, hsa-miR-6867-5p, hsa-miR-6868-3p, hsa-miR-6868-5p, hsa-miR-6869-5p, hsa-miR-6870-5p, hsa-miR-6871-3p, hsa-miR-6872-3p, hsa-miR-6873-5p, hsa-miR-6875-3p, hsa-miR-6876-5p, hsa-miR-6878-5p, hsa-miR-6880-5p, hsa-miR-6883-5p, hsa-miR-6884-3p, hsa-miR-6887-5p,
hsa-miR-6888-3p, hsa-miR-6891-5p, hsa-miR-6893-5p, hsa-miR-6895-3p, hsa-miR-7-1-3p, hsa-miR-7-2-3p, hsa-miR-7-5p, hsa-miR-708-3p, hsa-miR-7106-5p, hsa-miR-7110-5p, hsa-miR-7111-5p, hsa-miR-7114-3p, hsa-miR-7150, hsa-miR-7151-3p, hsa-miR-7158-3p, hsa-miR-7159-5p, hsa-miR-758-3p, hsa-miR-764, hsa-miR-765, hsa-miR-769-5p, hsa-miR-7843-3p, hsa-miR-7844-5p, hsa-miR-7845-5p, hsa-miR-7847-3p, hsa-miR-7851-3p,
hsa-miR-7853-5p, hsa-miR-7854-3p, hsa-miR-7855-5p, hsa-miR-7973, hsa-miR-7974, hsa-miR-7977, hsa-miR-802, hsa-miR-8054, hsa-miR-8058, hsa-miR-8065, hsa-miR-8066, hsa-miR-8068, hsa-miR-8076, hsa-miR-8082, hsa-miR-8085, hsa-miR-873-5p, hsa-miR-874-5p, hsa-miR-876-3p, hsa-miR-877-3p, hsa-miR-889-5p, hsa-miR-890, hsa-miR-9-3p, hsa-miR-9-5p, hsa-miR-92a-2-5p, hsa-miR-92a-3p,
hsa-miR-92b-3p, hsa-miR-93-3p, hsa-miR-93-5p, hsa-miR-939-3p, hsa-miR-939-5p, hsa-miR-940, hsa-miR-9500, hsa-miR-96-5p, hsa-miR-98-5p

microRNA set: potassium channel regulator activity (GO:0015459)
